Organism: Xenopus laevis
Source: Gene Ontology annotations
Aspect: biological process
Evidence codes: IEA electronic annotation; ISS sequence or structural similarity

Genes annotated directly (5):
- adam10.S (ADAM metallopeptidase domain 10 S homeolog): acts upstream of or within, ISS
- adam17.L (ADAM metallopeptidase domain 17 L homeolog): acts upstream of or within, IEA
- adam17.S (ADAM metallopeptidase domain 17 S homeolog): acts upstream of or within, IEA
- psen1.L (presenilin 1 L homeolog): acts upstream of or within, ISS
- rbmx.S (RNA binding motif protein X-linked S homeolog): acts upstream of or within, ISS

GO term: membrane protein ectodomain proteolysis
The proteolytic cleavage of transmembrane proteins and release of their ectodomain (extracellular domain).
Identifier: GO:0006509
Synonyms: ectodomain cleavage
Parent terms: is a membrane protein proteolysis
